Organism: Danio rerio
Source: FishEnrichr library GO Cellular Component 2018
Set type: genes annotated to a Gene Ontology cellular component

Genes (61):
- aup1 (AUP1 lipid droplet regulating VLDL assembly factor)
- bscl2 (BSCL2 lipid droplet biogenesis associated, seipin)
- bscl2l (BSCL2 lipid droplet biogenesis associated, seipin, like)
- dhcr7 (7-dehydrocholesterol reductase)
- dolk (dolichol kinase)
- dolpp1 (dolichyldiphosphatase 1)
- elovl1a (ELOVL fatty acid elongase 1a)
- elovl1b (ELOVL fatty acid elongase 1b)
- elovl2 (ELOVL fatty acid elongase 2)
- elovl4a (ELOVL fatty acid elongase 4a)
- elovl4b (ELOVL fatty acid elongase 4b)
- elovl5 (ELOVL fatty acid elongase 5)
- elovl6 (ELOVL fatty acid elongase 6)
- elovl6l (ELOVL family member 6, elongation of long chain fatty acids like)
- elovl7a (ELOVL fatty acid elongase 7a)
- elovl7b (ELOVL fatty acid elongase 7b)
- elovl8a (ELOVL fatty acid elongase 8a)
- elovl8b (ELOVL fatty acid elongase 8b)
- ergic2 (ERGIC and golgi 2)
- ergic3 (ERGIC and golgi 3)
- ext1a (exostosin glycosyltransferase 1a)
- ext1b (exostosin glycosyltransferase 1b)
- ext1c (exostoses (multiple) 1c)
- fitm1 (fat storage inducing transmembrane protein 1)
- fitm2 (fat storage inducing transmembrane protein 2)
- hacd1 (3-hydroxyacyl-CoA dehydratase 1)
- hacd2 (3-hydroxyacyl-CoA dehydratase 2)
- hacd3 (3-hydroxyacyl-CoA dehydratase 3)
- hm13 (histocompatibility (minor) 13)
- lbr (lamin B receptor)
- lnpka (lunapark, ER junction formation factor a)
- lnpkb (lunapark, ER junction formation factor b)
- marchf6 (membrane-associated ring finger (C3HC4) 6)
- mboat4 (membrane bound O-acyltransferase domain containing 4)
- preb (prolactin regulatory element binding)
- rce1a (Ras converting CAAX endopeptidase 1a)
- rce1b (Ras converting CAAX endopeptidase 1b)
- samd8a (sterile alpha motif domain containing 8a)
- saraf (store-operated calcium entry-associated regulatory factor)
- selenos (selenoprotein S)
- sgms1a (sphingomyelin synthase 1a)
- sgms1b (sphingomyelin synthase 1b)
- sgms2a (sphingomyelin synthase 2a)
- sgms2b (sphingomyelin synthase 2b)
- si:ch1073-429i10
- si:ch211-225b10
- si:ch73-41h24
- si:ch73-49o8
- slc35b1 (solute carrier family 35 member B1)
- slc35b2 (solute carrier family 35 member B2)
- slc35b3 (solute carrier family 35 member B3)
- slc35b4 (solute carrier family 35 member B4)
- slc37a2 (solute carrier family 37 member 2)
- spcs1 (signal peptidase complex subunit 1)
- sppl2b (signal peptide peptidase like 2B)
- sppl3 (signal peptide peptidase 3)
- tapt1a (transmembrane anterior posterior transformation 1a)
- tex261 (testis expressed 261)
- tm7sf2 (transmembrane 7 superfamily member 2)
- tmco1 (transmembrane and coiled-coil domains 1)
- zmpste24 (zinc metallopeptidase, STE24 homolog)

Set: integral component of endoplasmic reticulum membrane (GO:0030176)
